Organism: Homo sapiens
Source: Harmonizome dataset CTD Gene-Disease Associations
Set type: disease
Association: gene-disease associations by manual literature curation
Measurement: association by literature curation

Genes (21):
HYT3, NOS2, NOS3, GNB3, ATP1B1, AGTR1, AGT, MEX3C, ADD1, ECE1, HYT2, HYT1, HYT5, HYT4, HYT7, HYT6, HYT8, RGS5, CYP3A5, PTGIS, SELE

Set: Hypertension, Essential
Link: http://ctdbase.org/detail.go?type=disease&acc=MESH:C562386
